Set: PMC12211054-spectrum.00100-25-s0002.pdf-55-HOXA5_HOXA5
Species: Homo sapiens
Database: Harmonizome dataset Rummagene Transcription Factor Associations 2026
Study: PMC12211054
Set type: transcription factor
Association: gene-transcription factor associations from automated text-mining of biomedical literature
Measurement: association by text-mining

Genes (47):
- HOXB5 (homeobox B5)
- HPRT1 (hypoxanthine phosphoribosyltransferase 1)
- HPS6 (HPS6 biogenesis of lysosomal organelles complex 2 subunit 3)
- HRG (histidine rich glycoprotein)
- HS2ST1 (heparan sulfate 2-O-sulfotransferase 1)
- HSD17B12 (hydroxysteroid 17-beta dehydrogenase 12)
- HSD17B3 (hydroxysteroid 17-beta dehydrogenase 3)
- HSD3B7 (hydroxy-delta-5-steroid dehydrogenase, 3 beta- and steroid delta-isomerase 7)
- HSPD1 (heat shock protein family D (Hsp60) member 1)
- HSPG2 (heparan sulfate proteoglycan 2)
- IBTK (inhibitor of Bruton tyrosine kinase)
- ICAM2 (intercellular adhesion molecule 2)
- ICE2 (interactor of little elongation complex ELL subunit 2)
- IER5L (immediate early response 5 like)
- IFITM10 (interferon induced transmembrane protein 10)
- IFT74 (intraflagellar transport 74)
- IGSF8 (immunoglobulin superfamily member 8)
- IHH (Indian hedgehog signaling molecule)
- IKZF5 (IKAROS family zinc finger 5)
- IL17D (interleukin 17D)
- IL18BP (interleukin 18 binding protein)
- IL4R (interleukin 4 receptor)
- ILRUN (inflammation and lipid regulator with UBA-like and NBR1-like domains)
- IMMP2L (inner mitochondrial membrane peptidase subunit 2)
- IMPA2 (inositol monophosphatase 2)
- ING3 (inhibitor of growth family member 3)
- INHBC (inhibin subunit beta C)
- INHBE (inhibin subunit beta E)
- INO80E (INO80 complex subunit E)
- INPP4A (inositol polyphosphate-4-phosphatase type I A)
- INPP5E (inositol polyphosphate-5-phosphatase E)
- INSIG2 (insulin induced gene 2)
- INSR (insulin receptor)
- INTS6 (integrator complex subunit 6)
- INTS7 (integrator complex subunit 7)
- INTS8 (integrator complex subunit 8)
- IPMK (inositol polyphosphate multikinase)
- IPO5 (importin 5)
- IPO7 (importin 7)
- IPO8 (importin 8)
- IQGAP2 (IQ motif containing GTPase activating protein 2)
- IQSEC2 (IQ motif and Sec7 domain ArfGEF 2)
- IRAK4 (interleukin 1 receptor associated kinase 4)
- IRF2BPL (interferon regulatory factor 2 binding protein like)
- IRF3 (interferon regulatory factor 3)
- IRF7 (interferon regulatory factor 7)
- MAP2K5-DT (MAP2K5 divergent transcript)
